Organism: Aspergillus nidulans FGSC A4
Source: Gene Ontology annotations
Aspect: molecular function
Evidence codes: IBA biological aspect of ancestor; IEA electronic annotation

Genes annotated directly (2):
- ANIA_06375 (uncharacterized protein): enables, IBA
- ANIA_06530 (lysophospholipid acyltransferase): enables, IBA; IEA

GO term: 1-acylglycerophosphocholine O-acyltransferase activity
Catalysis of the reaction: 1-acyl-sn-glycero-3-phosphocholine + acyl-CoA = phosphatidylcholine + CoA.
Identifier: GO:0047184
Parent terms: is a acyltransferase activity, transferring groups other than amino-acyl groups
